# biotinidase deficiency

Organism: Homo sapiens
Source: Rat Genome Database disease ontology annotations
Evidence codes: EXP inferred from experiment; IAGP association of genotype and phenotype; ISS sequence or structural similarity

A multiple carboxylase deficiency that involves a deficiency in biotinidase as the body is not able to use biotin and results in biotin deficiency, and has material basis in homozygous or compound heterozygous mutation in the BTD gene on chromosome 3p25.

Genes annotated directly (2):
- MLKL (mixed lineage kinase domain like pseudokinase): IAGP from ClinVar PMID:25741868
- BTD (biotinidase): EXP from CTD; IAGP from ClinVar; IAGP from OMIM; 45 more

Identifier: DOID:856
Synonyms: biotinidase deficiencies; BTD deficiencies; BTD deficiency; BTD-RELATED CONDITION; deficiency of biotinidase; juvenile-onset multiple carboxylase deficiency
Parent terms: is a autosomal recessive disease; is a multiple carboxylase deficiency
Child terms with annotated genes: biotin deficiency (1)
